Set: Glial Cell Epithelium Human
Species: Homo sapiens
Database: Enrichr library CellMarker 2024
Set type: marker genes of a cell type
Resource: http://bio-bigdata.hrbmu.edu.cn/CellMarker/

Genes (11):
BCAN, CCN2, ENTPD2, FGL2, GFRA3, HMGA2, LAMP5, PHOX2B, RXRG, SPRY1, ZFP36
